# frontotemporal dementia and/or amyotrophic lateral sclerosis 6

Organism: Danio rerio
Source: Alliance of Genome Resources disease annotations
Evidence codes: IEA electronic annotation

An amyotrophic lateral sclerosis that has material basis in mutation in the VCP gene on chromosome 9p13.

Associated genes (2):
- zgc:136908 (zgc:136908): implicated via orthology, IEA based on CDC48 (Sce), TER94 (Dme)
- vcp (valosin containing protein): implicated via orthology, IEA based on CDC48 (Sce), TER94 (Dme), VCP (Hsa)

Identifier: DOID:0060205
Synonyms: ALS14; amyotrophic lateral sclerosis 14; amyotrophic lateral sclerosis 14, with or without frontotemporal dementia; amyotrophic lateral sclerosis 14 without frontotemporal dementia; amyotrophic lateral sclerosis type 14; amyotrophic lateral sclerosis, with or without frontotemporal dementia
Parent terms: is a Frontotemporal Dementia and/or Amyotrophic Lateral Sclerosis
